TNRC18
Homo sapiens, miEAA, miRTarBase mature

microRNAs (27):
hsa-miR-3137, hsa-miR-4743-3p, hsa-miR-218-5p, hsa-miR-6812-5p, hsa-miR-767-5p, hsa-miR-3686, hsa-miR-29a-3p, hsa-miR-29b-3p, hsa-miR-4291, hsa-miR-92a-3p, hsa-miR-6855-5p, hsa-miR-455-3p, hsa-miR-5572, hsa-miR-615-3p, hsa-miR-6819-5p, hsa-miR-29c-3p, hsa-miR-183-5p, hsa-miR-20b-3p, hsa-miR-3170, hsa-miR-34a-5p, hsa-miR-1307-3p, hsa-miR-383-3p, hsa-miR-3065-3p, hsa-miR-6737-5p, hsa-miR-142-3p,
hsa-miR-193b-5p, hsa-miR-4652-3p
